microRNA set: GGAUAUG
Species: Homo sapiens
Database: miEAA, miRBase Seed family mature

microRNAs (2):
- hsa-miR-3201
- hsa-miR-4791
